Organism: Mus musculus
Source: Gene Ontology annotations
Aspect: biological process
Evidence codes: IBA biological aspect of ancestor; IDA direct assay; IMP mutant phenotype; ISO sequence orthology; ISS sequence or structural similarity

Genes annotated directly (3):
- Ano1 (anoctamin 1, calcium activated chloride channel): involved in, IMP PMID:31147466
- Cspg5 (chondroitin sulfate proteoglycan 5): involved in, ISS; IBA; ISO
- Mdk (midkine): involved in, IDA PMID:16901907

GO term: glial cell projection elongation
The process of creating an elongation or projection from a glial cell.
Identifier: GO:0106091
Parent terms: is a cell projection morphogenesis; part of glial cell development
